regulation of cellular response to insulin stimulus
Rattus norvegicus, Gene Ontology annotations

Any process that modulates the frequency, rate or extent of cellular response to insulin stimulus.

Identifier: GO:1900076
Parent terms: is a regulation of response to stimulus; is a regulation of cellular process
Regulates: regulates cellular response to insulin stimulus
Child terms with annotated genes: negative regulation of cellular response to insulin stimulus (59); positive regulation of cellular response to insulin stimulus (35)
Aspect: biological process
Evidence codes: IEA electronic annotation; ISO sequence orthology; ISS sequence or structural similarity

Genes annotated directly (6):
- Kbtbd2 (kelch repeat and BTB domain containing 2): involved in, ISO
- Atp2b1 (ATPase plasma membrane Ca2+ transporting 1): involved in, ISS; ISO
- Uso1 (USO1 vesicle transport factor): acts upstream of or within, ISO
- Gpld1 (glycosylphosphatidylinositol specific phospholipase D1): involved in, ISS; ISO
- Bglap (bone gamma-carboxyglutamate protein): involved in, IEA
- Cul3 (cullin 3): involved in, IEA; ISO

Further genes annotated to more specific terms (90):
Adipor1, Agt, Ahsg, Ankrd26, Appl2, Blvrb, C1qtnf12, C1qtnf9, Ctsd, Cul7, Echdc3, Enpp1, Erfe, Esrra, Fbxw8, Gkap1, Gpr21, Grb10, Grb14, Grk2, Gsk3a, Gsk3b, Ide, Igf2, Il1b,
Inpp5k, Inppl1, Ins2, Irs1, Kank1, Lep, Lmbrd1, Lonp1, Lpl, Marcks, Mfn2, Mir143, Mir15b, Mir195, Mstn, Myo1c, Myo5a, Nck1, Ncoa5, Nr1h4, Nucb2, Nucks1, Nucleolin, Opa1, Osbpl8,
Pak1, Pid1, Pip4k2a, Pip4k2b, Pip4k2c, Pparg, Prkaa1, Prkca, Prkcb, Prkcd, Prkcq, Prkcz, Ptpn1, Ptpn11, Ptpn2, Ptpre, Ptprf, Ptprj, Rbx1, Rela, Rps6kb1, Rps6kb2, Sco1, Serpina12, Sirt1,
Slc27a4, Snx5, Socs1, Socs3, Sorbs1, Sorl1, Src, Tns2, Trib3, Trim72, Tsc2, Ucn2, Ybx1, Zbtb7b, Zfp592
